# dosage compensation complex

Organism: Homo sapiens
Source: Gene Ontology annotations
Aspect: cellular component
Evidence codes: TAS traceable author statement

A protein or protein-RNA complex that localizes to one or more of the sex chromosome(s), where it acts to normalize transcription between different sexes.

Genes annotated directly (1):
- XIST (X inactive specific transcript): part of, TAS PMID:32482714

Identifier: GO:0046536
Parent terms: is a nuclear protein-containing complex; part of chromatin; part of sex chromosome
